# PMC4810057 F2

Organism: Homo sapiens
Source: Enrichr library PFOCR Pathways 2023
Set type: genes read from a pathway figure of a published paper
Resource: https://pfocr.wikipathways.org/

Genes (9):
STAT3, JAK1, JAK2, STAT6, STAT4, JAK3, STAT1, TYK2, STAT2

Study: PMC4810057
